Organism: Homo sapiens
Source: Harmonizome dataset GeneRIF Biological Term Annotations
Set type: biological term
Association: gene-biological term associations from literature-supported statements describing functions of genes
Measurement: association by literature curation

Genes (502):
ELK1, NFX1, SKIL, NCOR1, FOXA1, CRX, PAWR, FGG, FOXP3, PRKAR2B, MMP13, ATRX, COL1A2, MDM2, ESRP1, ESRRB, CRTC3, CR2, OLR1, ATF6B, CDKN2B, PRDM1, MAF, ABCC3, QKI,
SAFB, IL13, KLF10, CD200, MIR1271, ABL1, SRY, NKAP, HNRNPA1, TERT, GMNN, SKP2, HDAC3, SP7, CDK8, HINFP, PHEX, HDAC9, CRP, GFI1, DDX6, AHRR, BCL11A, ATXN3, CCDC85B,
MECOM, GSK3B, MCRS1, TCF25, POU1F1, ID1, HBEGF, MIR106B, RORC, SNAI2, IL33, TERC, TLR3, SFPQ, MIR200B, IFNG, ZNF57, ZNF76, UTF1, GLI2, TGFB1, HDAC7, H3-3A, CHD6, CEBPE,
KIR3DL3, CYP11B2, TNFRSF10B, KLHL24, INSM1, PTBP1, IL4, LTA, OPRM1, DMTF1, PDGFRB, RB1, BAHD1, WT1, MAPK1, RBBP6, MTA2, PURA, TBXA2R, BCOR, JUN, YY1, BANF1, PCAT1, FUBP1,
ZEB1, ZNF552, NFE2L2, PURB, KCNIP2, KAT7, ALDOA, SPINT2, CREBBP, ATF6, IGF1R, GLI3, TCF3, PTEN, TH, ATXN7, EIF4EBP1, CCNT1, ZNF24, HBG1, TFAP2A, KLF9, SNAI1, CDT1, FOXP1,
CTBP2, NFKB1, EED, TXNL1, CLDN16, KCNIP3, RFX1, DEK, CACNA1B, EP300, FIZ1, DDX5, NRL, RXRA, FOXO4, REPIN1, AR, STK11, CDKN1A, IL21, GFI1B, RARA, NRAS, NCOA4, ZSCAN16,
AXIN2, LRRFIP1, HSF4, ZNF350, KLF11, RET, CC2D1A, GTF3C1, REST, IRF5, BMI1, REL, GH1, CAMP, TEAD1, KLF14, PITX2, RCOR1, MBD2, ZNF268, NR5A2, POU3F2, AKT1, TBX3, TCF7L2,
NF1, GRB14, ZNF133, NEUROD1, E2F4, GLIS2, PAX4, RAC1, RBP1, RREB1, GRN, STAT5A, IL5, BCL6, SETDB1, MTA3, MYOCD, BACH1, MAF1, MIR155, CTCF, ITGAM, PRKAB1, ELAVL1, EGFR,
TBP, FALEC, ZBTB1, RBPMS, EGR2, GJD2, PIAS1, CDK4, EHF, CASP2, LHX6, CDX2, VAV1, TGFBR2, NOTCH1, IL17A, KIR2DL4, ZNF354C, HMOX1, IRF1, MIR450B, SHH, PIKFYVE, RUNX3, EGR1,
MAPK7, GCSAM, MIR130A, NR2C2AP, HIC1, HOXB13, CYP27B1, SUZ12, CAV1, KDM1A, CUL3, ZNF256, FOXL2, NFE2L1, CDC42BPA, NUP214, MYC, ITGB2, MIR27A, HIPK2, RUNX1T1, MIR145, HOXC9, HES1, JAZF1,
SALL4, SP1, KIAA0586, GABRA1, DNAJA3, TAL1, NRIP1, PAX6, RUNX2, NR2E3, ESR1, PRICKLE1, CASP8, RBM5, SMAD4, AQP4, IGFBP3, MITF, ERF, FGB, IRS1, HDAC4, ETV6, HDAC2, STAT6,
SULF1, TOPBP1, RBL1, DDIT4, GTF2IRD1, FMR1, FOXP2, AGTR1, CDKN2A, EZH2, DHRS9, KLHL31, BRAF, SPP1, STAT5B, BCL3, STAT3, BIRC5, LMO4, MC2R, MVP, RELB, SOAT2, KDM5C, SMYD1,
E2F6, FBXL17, NR2E1, CDCA3, ADNP, STING1, NR3C1, HNF1B, VIM, FGFR1, SKI, HDGF, ZNF569, MAOA, PRKACA, PDE3A, PRMT5, WNT1, SET, ZBTB2, E2F1, FLI1, JDP2, S100A13, TFPI,
TNF, KCTD1, SMAD2, RUNX1, VEGFA, APEX1, MECP2, TP53, ZNF148, SPI1, LIN9, SP100, E2F5, NAB2, ZNF136, CYP2C19, FEZF2, OSCP1, PUF60, PML, MYBL2, VDR, PRKCZ, ZBTB7A, IFNL2,
DMAP1, ETV3, ZBTB10, ZBTB7C, DDR1, NACC2, ETV4, ZNF649, TXNIP, FOXO1, BTK, MAPKAPK2, TP63, TRIM28, HBB, HIF1A, DBF4, FEV, ZNF606, SAP130, NKRF, PIK3CG, AATF, CTBP1, DEPDC1,
ZHX2, MAP2, SAMD7, HGF, SNRPE, ZNF438, ZBED6, NR2C1, NOC2L, SRSF1, NQO1, TBX22, RIGI, GDNF, TRIM45, KLF4, FUSE, ZNF224, SUMO1, KEAP1, HNF4A, CXCL10, NFIL3, BRCA1, CTNNB1,
TP73, SLC2A4, CCNG2, HPGD, DPP4, SUMO2, LMO2, MTOR, MTA1, FOXO3, CDH1, CREB1, ZNF540, CEBPA, PPARGC1A, MIER1, GPC3, CREM, KLF15, SALL1, PTK2, ZBTB20, GATA6, MAGEA3, MBD1,
CXCL8, RBBP8, HDAC1, ZFP36, HTR1A, MAGEA1, MLXIPL, ANKRD2, BMAL1, SMAD3, MAGEA11, BHLHE23, PTHLH, MAP4, EMSY, SRSF9, GADD45GIP1, FLT3, ADIPOR1, HBP1, PDCD4, THAP5, NPY, EMD, CHEK2,
MBD4, LRIF1, POU2F1, APBB1, SP3, ATF3, TGIF1, ABCG2, CDCA7L, PHF6, MXD4, CRIP2, VIP, TCF12, SLC2A10, IFNL1, NFYA, HNRNPL, TCF20, PHB2, LHCGR, HMGA2, NOL3, HDAC5, NR0B1,
RNF111, FAS, FERMT3, AHR, ALPL, TLE1, KAT2B, CC2D1B, CCNA2, SLC39A1, SIRT1, ERBB3, ERBB2, ETS2, CREG1, ZNF217, ADAM12, CCND1, SIN3A, TNFSF10, HLA-G, ZEB2, YBX1, ULK1, IDO1,
E2F8, ANG

Set: repressor
